Organism: Mus musculus
Source: miEAA, NPInter mature

microRNAs (1):
mmu-miR-320-3p

microRNA set: Kcnq2
